microRNA set: negative regulation of VCP-NPL4-UFD1 AAA ATPase complex assembly (GO:1904240)
Species: Homo sapiens
Database: miEAA, GO Annotations indirect mature

microRNAs (26):
hsa-miR-214-5p hsa-miR-6499-5p hsa-miR-190a-3p hsa-miR-3178 hsa-miR-24-3p hsa-miR-590-3p hsa-miR-656-3p hsa-miR-374a-5p hsa-miR-5011-5p hsa-miR-5692c hsa-miR-4284 hsa-miR-6811-5p hsa-miR-6514-3p hsa-miR-5692b hsa-miR-4775 hsa-miR-410-3p hsa-miR-1277-5p hsa-miR-511-3p hsa-miR-6811-3p hsa-miR-6511b-5p hsa-miR-374b-5p hsa-miR-7977 hsa-miR-4789-3p hsa-miR-103a-3p hsa-miR-369-3p
hsa-miR-6847-3p
